Organism: Homo sapiens
Source: miEAA, GO Annotations indirect mature

microRNAs (39):
hsa-miR-548g-3p hsa-miR-7111-5p hsa-miR-4271 hsa-miR-3202 hsa-miR-6870-5p hsa-miR-625-5p hsa-miR-4685-5p hsa-miR-548aw hsa-miR-4462 hsa-miR-4316 hsa-miR-4501 hsa-miR-1468-3p hsa-miR-4747-5p hsa-miR-5196-5p hsa-miR-6785-5p hsa-miR-4677-3p hsa-miR-18a-3p hsa-miR-548x-5p hsa-miR-548f-5p hsa-miR-6825-5p hsa-miR-3662 hsa-miR-3141 hsa-miR-1294 hsa-miR-149-3p hsa-miR-4728-5p
hsa-miR-6883-5p hsa-miR-6794-5p hsa-miR-7515 hsa-miR-5698 hsa-miR-6837-5p hsa-miR-376a-5p hsa-miR-4716-3p hsa-miR-6780b-5p hsa-miR-4723-5p hsa-miR-548aj-5p hsa-miR-4725-3p hsa-miR-4787-5p hsa-miR-27b-3p hsa-miR-548g-5p

microRNA set: dense core granule maturation (GO:1990502)
